Organism: Homo sapiens
Source: Probes & Drugs

Targets (40):
- ABCB11 (ATP binding cassette subfamily B member 11): cellular pActivity 4.66
- ADRA1A (adrenoceptor alpha 1A): biochemical pActivity 6.23
- ADRA1B (adrenoceptor alpha 1B): biochemical pActivity 7.93
- ADRA1D (adrenoceptor alpha 1D): biochemical pActivity 7.52
- ADRA2A (adrenoceptor alpha 2A): biochemical pActivity 5.35
- ADRA2B (adrenoceptor alpha 2B): biochemical pActivity 5.35
- ADRA2C (adrenoceptor alpha 2C): biochemical pActivity 5.35
- CACNA1C (calcium voltage-gated channel subunit alpha1 C): cellular pActivity 4.56
- CACNA1D (calcium voltage-gated channel subunit alpha1 D): cellular pActivity 4.93
- CACNA1F (calcium voltage-gated channel subunit alpha1 F): cellular pActivity 4.93
- CACNA1S (calcium voltage-gated channel subunit alpha1 S): cellular pActivity 4.93
- CYP2D6 (cytochrome P450 family 2 subfamily D member 6 (gene/pseudogene)): cellular pActivity 7.16
- CYP3A4 (cytochrome P450 family 3 subfamily A member 4): cellular pActivity 6.52
- DRD1 (dopamine receptor D1): biochemical pActivity 5.77
- DRD2 (dopamine receptor D2): biochemical pActivity 6.49; cellular pActivity 6.56
- DRD3 (dopamine receptor D3): biochemical pActivity 5.2; cellular pActivity 7.07
- HMGCR (3-hydroxy-3-methylglutaryl-CoA reductase): biochemical pActivity 5.47
- HRH1 (histamine receptor H1): biochemical pActivity 4.66
- HTR1A (5-hydroxytryptamine receptor 1A): biochemical pActivity 5.35
- HTR1B (5-hydroxytryptamine receptor 1B): biochemical pActivity 5.35
- HTR1D (5-hydroxytryptamine receptor 1D): biochemical pActivity 5.35
- HTR1F (5-hydroxytryptamine receptor 1F): biochemical pActivity 5.35
- HTR2A (5-hydroxytryptamine receptor 2A): biochemical pActivity 7.96; cellular pActivity 8.68
- HTR2B (5-hydroxytryptamine receptor 2B): biochemical pActivity 7.06; cellular pActivity 6.96
- HTR2C (5-hydroxytryptamine receptor 2C): biochemical pActivity 8.21
- HTR3A (5-hydroxytryptamine receptor 3A): biochemical pActivity 6.96
- HTR3B (5-hydroxytryptamine receptor 3B): biochemical pActivity 6.96
- HTR3C (5-hydroxytryptamine receptor 3C): biochemical pActivity 6.96
- HTR3D (5-hydroxytryptamine receptor 3D): biochemical pActivity 6.96
- HTR3E (5-hydroxytryptamine receptor 3E): biochemical pActivity 6.96
- HTR4 (5-hydroxytryptamine receptor 4): agonist, partial agonist; biochemical pActivity 6.9; cellular pActivity 9.44; drug target
- HTR6 (5-hydroxytryptamine receptor 6): biochemical pActivity 5.8
- HTR7 (5-hydroxytryptamine receptor 7): agonist; biochemical pActivity 6.0
- KCNH2 (potassium voltage-gated channel subfamily H member 2): blocker; biochemical pActivity 7.7; cellular pActivity 7.3
- MLNR (motilin receptor): biochemical pActivity 5.75
- OPRK1 (opioid receptor kappa 1): biochemical pActivity 4.78
- SCN5A (sodium voltage-gated channel alpha subunit 5): biochemical pActivity 4.83; cellular pActivity 4.83
- SIGMAR1 (sigma receptor chaperone 1): cellular pActivity 6.19
- SLC6A4 (solute carrier family 6 member 4): biochemical pActivity 6.45; cellular pActivity 6.56
- TBXA2R (thromboxane A2 receptor): biochemical pActivity 4.64

Compound: CISAPRIDE
